iModulon: Microaerobic iModulon
Species: Escherichia coli K-12 MG1655
Database: iModulonDB, dataset precise1k
Regulator: RpoS and Fis and NarP and NarL and AppY and YdeO and ArcA and IscR
Function: Hydrogenase 1 and cytochrome bd-II ubiquinol oxidase: microaerobic respiratory chain between hydrogen and oxygen
Category: Uncharacterized
Overlap with the known regulon: precision 100%, recall 100%
Method: independent component analysis of an RNA expression compendium
Expression variance explained: 0.26%

Member genes:
- hyaA (b0972): hydrogenase 1 small subunit [Energy production and conversion]
- hyaB (b0973): hydrogenase 1 large subunit [Energy production and conversion]
- hyaC (b0974): hydrogenase 1 cytochrome b subunit [Energy production and conversion]
- hyaD (b0975): putative hydrogenase 1 maturation protease HyaD [Post-translational modification, protein turnover,and chaperones]
- hyaE (b0976): putative HyaA chaperone [Function unknown]
- hyaF (b0977): protein HyaF [Energy production and conversion]
